abnormal primordial ovarian follicle morphology
Mus musculus (genes given as human orthologs), Harmonizome dataset MPO Gene-Phenotype Associations

any structural anomaly in the ovarian follicle in which the primary oocyte is surrounded by a single layer of flattened follicular cells; primordial follicles are indiscernible to the naked eye and develop to primary, secondary, and finally mature vesicular follicles (Mammalian Phenotype Ontology, MP_0009361)

Link: http://www.informatics.jax.org/searches/Phat.cgi?id=MP:0009361
Set type: phenotype
Association: gene-phenotype associations from phenotyping studies of knockout mice
Measurement: association by various assays depending on phenotype

Genes (15):
KIT AHR MCM9 RAD21L1 CASP2 BCL2 TBPL2 MEI4 ZC3HC1 RSPO1 LIN28A ESR1 ADRM1 FST SPO11
